Organism: Mus musculus
Source: miEAA, GO Annotations indirect mature

microRNAs (69):
mmu-let-7b-5p, mmu-let-7e-5p, mmu-miR-103-3p, mmu-miR-1195, mmu-miR-1199-5p, mmu-miR-124-3p, mmu-miR-127-3p, mmu-miR-128-3p, mmu-miR-129-5p, mmu-miR-137-3p, mmu-miR-139-5p, mmu-miR-149-5p, mmu-miR-15a-5p, mmu-miR-16-5p, mmu-miR-17-5p, mmu-miR-181a-5p, mmu-miR-199b-3p, mmu-miR-1a-3p, mmu-miR-205-5p, mmu-miR-208a-5p, mmu-miR-223-3p, mmu-miR-24-3p, mmu-miR-26a-5p, mmu-miR-297a-5p, mmu-miR-301b-3p,
mmu-miR-3082-5p, mmu-miR-3084-3p, mmu-miR-3089-5p, mmu-miR-3095-5p, mmu-miR-3104-3p, mmu-miR-329-3p, mmu-miR-340-5p, mmu-miR-343, mmu-miR-3473c, mmu-miR-34a-5p, mmu-miR-34b-5p, mmu-miR-34c-5p, mmu-miR-362-3p, mmu-miR-362-5p, mmu-miR-381-3p, mmu-miR-384-3p, mmu-miR-425-5p, mmu-miR-466d-5p, mmu-miR-466f-3p, mmu-miR-466i-3p, mmu-miR-466i-5p, mmu-miR-466k, mmu-miR-466l-3p, mmu-miR-466l-5p, mmu-miR-466m-3p,
mmu-miR-466o-3p, mmu-miR-466q, mmu-miR-467f, mmu-miR-5135, mmu-miR-539-3p, mmu-miR-541-5p, mmu-miR-615-5p, mmu-miR-665-3p, mmu-miR-669c-3p, mmu-miR-669f-3p, mmu-miR-692, mmu-miR-694, mmu-miR-7013-3p, mmu-miR-712-5p, mmu-miR-758-3p, mmu-miR-759, mmu-miR-764-5p, mmu-miR-873a-5p, mmu-miR-9-5p

microRNA set: negative regulation of cell-matrix adhesion (GO:0001953)
